Organism: Homo sapiens
Source: MSigDB 2026.2.Hs, WikiPathways

Members (48):
ALDH1A1, EPHX2, ELOVL2, SIRT1, LTA4H, ABCC4, ELOVL5, AKR1C3, DPEP1, DPEP2, ALOX12, ALOX15, PTGS2, CBR1, PTGES3, SERPINE1, PTGIS, TP53, ALOXE3, NAT2, GPX1, PRXL2B, GGT1, DECR1, PTGR2,
PTGS1, GSTP1, TBXAS1, HPGDS, LTC4S, ALOX5AP, CYP4F8, ALOX5, HPGD, PLA2G4A, FADS1, AKR1B1, PTGDS, RB1, SLCO2A1, FADS2, PTGES2, PTGES, CYSLTR1, MAPK11, GGT5, ALOX15B, CDKN1A

Gene list: WP_OMEGA_6_FATTY_ACIDS_IN_SENESCENCE
Omega 6 fatty acids in senescence
Exact source: WP5424
